Organism: Homo sapiens
Source: GenCC gene-disease validity submissions

Genes (1):
- BLK (BLK proto-oncogene, Src family tyrosine kinase): limited (autosomal dominant, Labcorp Genetics (formerly Invitae)) PMID:27634015 PMID:28095440; limited (unknown, Laboratory for Molecular Medicine)

Disease: maturity-onset diabetes of the young type 11
Identifier: MONDO:0013242
